nucleotide-sugar biosynthetic process
Dictyostelium discoideum, Gene Ontology annotations

The chemical reactions and pathways resulting in the formation of nucleotide-sugars, any nucleotide-carbohydrate in which the distal phosphoric residue of a nucleoside 5'-diphosphate is in glycosidic linkage with a monosaccharide or monosaccharide derivative.

Identifier: GO:0009226
Synonyms: nucleotide-sugar anabolism; nucleotide-sugar biosynthesis; nucleotide-sugar formation; nucleotide-sugar synthesis
Parent terms: is a nucleotide-sugar metabolic process; is a carbohydrate derivative biosynthetic process; is a nucleoside phosphate biosynthetic process
Child terms with annotated genes: UDP-N-acetylglucosamine biosynthetic process (6); GDP-mannose biosynthetic process (5); GDP-L-fucose biosynthetic process (4)
Aspect: biological process
Evidence codes: IEA electronic annotation

Genes annotated directly (1):
- DDB_G0270184 (hypothetical protein): involved in, IEA

Further genes annotated to more specific terms (14):
pmmA, uap1, DDB_G0286603, DDB_G0281789, fpgt, DDB_G0269678, mpgA, mpi, mpgB, pmmB, gmd, gna1, DDB_G0288981, gnpda1
